Organism: Homo sapiens
Source: Enrichr library Rummagene signatures
Set type: gene sets mined from supplementary tables of open-access papers
Resource: https://rummagene.com/

Labelled up (51):
AARS1, ALG3, CALR, CHST10, COPG1, CTSZ, DDOST, DOLK, DPM3, EFEMP1, EMILIN1, EMILIN2, EPRS1, FBLN1, FBLN2, FBLN5, FN1, FUCA1, GARS1, GLB1, INMT, KDELR1, LOX, LOXL2, LTBP1,
LTBP4, MAN1A1, MAN1C1, MGAT1, MGAT3, MRPL10, PDIA3, PREB, RPN1, RPN2, SARS1, SEL1L, SEPHS2, SSR1, ST8SIA2, STT3A, TGFB3, TMED10, TMED7, TMED7-TICAM2, TMED9, TRAM1, TRAPPC1, TUBA1A, TXNRD1,
YARS1

Gene list: PMC8006316-Table 3.xlsx-Mock Vs Chik 50 Most UP-id
Study: PMC8006316
